# COPII vesicle uncoating

Organism: Schizosaccharomyces pombe
Source: Gene Ontology annotations
Aspect: biological process
Evidence codes: TAS traceable author statement

The process in which COPII vesicle coat proteins are disassembled, and released.

Genes annotated directly (2):
- sar1 (Arf family GTPase SAR1): involved in, TAS PMID:27432890
- sec231 (COPII cargo receptor subunit Sec23a): involved in, TAS PMID:27432890

Identifier: GO:0090112
Parent terms: is a vesicle uncoating; part of endoplasmic reticulum to Golgi vesicle-mediated transport
